Gene set: mammals
Species: Homo sapiens
Database: Harmonizome dataset GeneRIF Biological Term Annotations
Set type: biological term
Association: gene-biological term associations from literature-supported statements describing functions of genes
Measurement: association by literature curation

Genes (118):
- AASDHPPT (aminoadipate-semialdehyde dehydrogenase-phosphopantetheinyl transferase)
- ACKR3 (atypical chemokine receptor 3)
- ADARB1 (adenosine deaminase RNA specific B1)
- ALDH1L2 (aldehyde dehydrogenase 1 family member L2)
- ARG1 (arginase 1)
- ASTL (astacin like metalloendopeptidase)
- AVP (arginine vasopressin)
- B3GALNT2 (beta-1,3-N-acetylgalactosaminyltransferase 2)
- BAG3 (BAG cochaperone 3)
- BGLAP (bone gamma-carboxyglutamate protein)
- BIRC7 (baculoviral IAP repeat containing 7)
- BST2 (bone marrow stromal cell antigen 2)
- CD59 (CD59 molecule (CD59 blood group))
- CDC50CP (CDC50 family member C, pseudogene)
- CEBPB (CCAAT enhancer binding protein beta)
- CHGA (chromogranin A)
- CLASP2 (cytoplasmic linker associated protein 2)
- COX4I2 (cytochrome c oxidase subunit 4I2)
- CSMD1 (CUB and Sushi multiple domains 1)
- CSMD2 (CUB and Sushi multiple domains 2)
- CSMD3 (CUB and Sushi multiple domains 3)
- CTDNEP1 (CTD nuclear envelope phosphatase 1)
- CXCL12 (C-X-C motif chemokine ligand 12)
- CXCR4 (C-X-C motif chemokine receptor 4)
- CYBB (cytochrome b-245 beta chain)
- CYP19A1 (cytochrome P450 family 19 subfamily A member 1)
- DDX3X (DEAD-box helicase 3 X-linked)
- DEFB4A (defensin beta 4A)
- DICER1 (dicer 1, ribonuclease III)
- DYRK1A (dual specificity tyrosine phosphorylation regulated kinase 1A)
- EIF2B2 (eukaryotic translation initiation factor 2B subunit beta)
- EIF4A3 (eukaryotic translation initiation factor 4A3)
- EP300 (EP300 lysine acetyltransferase)
- EPB41L5 (erythrocyte membrane protein band 4.1 like 5)
- ERN1 (endoplasmic reticulum to nucleus signaling 1)
- EZH2 (enhancer of zeste 2 polycomb repressive complex 2 subunit)
- FAAH2 (fatty acid amide hydrolase 2)
- FABP1 (fatty acid binding protein 1)
- FAR1 (fatty acyl-CoA reductase 1)
- FAR2 (fatty acyl-CoA reductase 2)
- FDFT1 (farnesyl-diphosphate farnesyltransferase 1)
- FNDC5 (fibronectin type III domain containing 5)
- FOXP2 (forkhead box P2)
- FXN (frataxin)
- GDF9 (growth differentiation factor 9)
- GHRL (ghrelin and obestatin prepropeptide)
- GLI3 (GLI family zinc finger 3)
- GLUD2 (glutamate dehydrogenase 2)
- GNAS (GNAS complex locus)
- HIC1 (HIC ZBTB transcriptional repressor 1)
- HMG20B (high mobility group 20B)
- HSP90AA1 (heat shock protein 90 alpha family class A member 1)
- HSPA4 (heat shock protein family A (Hsp70) member 4)
- IHH (Indian hedgehog signaling molecule)
- KIF4A (kinesin family member 4A)
- KISS1 (KiSS-1 metastasis suppressor)
- KNG1 (kininogen 1)
- LHX3 (LIM homeobox 3)
- LRIG1 (leucine rich repeats and immunoglobulin like domains 1)
- MAGOH (mago homolog, exon junction complex subunit)
- MAGOHB (mago homolog B, exon junction complex subunit)
- MECP2 (methyl-CpG binding protein 2)
- MFGE8 (milk fat globule EGF and factor V/VIII domain containing)
- MIR127 (microRNA 127)
- MIR433 (microRNA 433)
- MKKS (MKKS centrosomal shuttling protein)
- MLH1 (mutL homolog 1)
- NEU4 (neuraminidase 4)
- NPAP1 (nuclear pore associated protein 1)
- NR0B1 (nuclear receptor subfamily 0 group B member 1)
- NR0B2 (nuclear receptor subfamily 0 group B member 2)
- NUMA1 (nuclear mitotic apparatus protein 1)
- ODAM (odontogenic, ameloblast associated)
- OXSR1 (oxidative stress responsive kinase 1)
- OXT (oxytocin/neurophysin I prepropeptide)
- PALS1 (protein associated with LIN7 1, MAGUK p55 family member)
- PEG10 (paternally expressed 10)
- PER3 (period circadian regulator 3)
- PGLYRP1 (peptidoglycan recognition protein 1)
- PLK1 (polo like kinase 1)
- PLP1 (proteolipid protein 1)
- POMT2 (protein O-mannosyltransferase 2)
- PPARG (peroxisome proliferator activated receptor gamma)
- PRDM9 (PR/SET domain 9)
- PRKCD (protein kinase C delta)
- PTPN14 (protein tyrosine phosphatase non-receptor type 14)
- PTX4 (pentraxin 4)
- RAD18 (RAD18 E3 ubiquitin protein ligase)
- RET (ret proto-oncogene)
- RPS6KB1 (ribosomal protein S6 kinase B1)
- SACM1L (SAC1 like phosphatidylinositide phosphatase)
- SAMHD1 (SAM and HD domain containing deoxynucleoside triphosphate triphosphohydrolase 1)
- SCARB1 (scavenger receptor class B member 1)
- SCRIB (scribble planar cell polarity protein)
- SETD2 (SET domain containing 2, histone lysine methyltransferase)
- SIRT1 (sirtuin 1)
- SIRT7 (sirtuin 7)
- SLC12A1 (solute carrier family 12 member 1)
- SLC26A5 (solute carrier family 26 member 5)
- SLC2A2 (solute carrier family 2 member 2)
- SLC31A1 (solute carrier family 31 member 1)
- SLC4A1 (solute carrier family 4 member 1 (Diego blood group))
- SMCP (sperm mitochondria associated cysteine rich protein)
- SMG1 (SMG1 nonsense mediated mRNA decay associated PI3K related kinase)
- SNAPIN (SNAP associated protein)
- SOX2 (SRY-box transcription factor 2)
- TEAD1 (TEA domain transcription factor 1)
- TET1 (tet methylcytosine dioxygenase 1)
- TNFRSF4 (TNF receptor superfamily member 4)
- TRABD2A (TraB domain containing 2A)
- TRMT10A (tRNA methyltransferase 10A)
- TWF1 (twinfilin actin binding protein 1)
- TXNRD3 (thioredoxin reductase 3)
- UBE3B (ubiquitin protein ligase E3B)
- VRK1 (VRK serine/threonine kinase 1)
- WNK1 (WNK lysine deficient protein kinase 1)
- WNT7A (Wnt family member 7A)
- ZIM2 (zinc finger imprinted 2)
